Relations of Homo sapiens SLC39A4 in curated interaction databases, through Pathway Commons

SLC39A4 interacts with AAAS (BioGRID) [PMID 26186194]; ABCB10 (IntAct/BioGRID) [PMID 26186194, 28514442, 33961781]; ABCD1 (IntAct/BioGRID) [PMID 26186194, 28514442, 33961781]; ABCD3 (BioGRID) [PMID 26186194, 33961781]; ABHD12 (IntAct/BioGRID) [PMID 26186194, 28514442, 33961781]; ADCY6 (IntAct/BioGRID) [PMID 26186194, 28514442, 33961781]; ADGRF1 (BioGRID) [PMID 33961781]; ADRB2 (IntAct/BioGRID) [PMID 28298427]; AGPAT4 (BioGRID) [PMID 26186194]; ALG10 (IntAct/BioGRID) [PMID 26186194, 28514442, 33961781]; ALG8 (IntAct/BioGRID) [PMID 26186194, 28514442]; ANKRD13A (BioGRID) [PMID 33961781]; APH1A (BioGRID) [PMID 33961781]; ATP13A2 (IntAct/BioGRID) [PMID 26186194, 28514442, 33961781]; ATP13A3 (BioGRID) [PMID 33961781]; ATP2B4 (IntAct/BioGRID) [PMID 26186194, 28514442, 33961781]; ATP8B2 (IntAct/BioGRID) [PMID 28514442]; ATP9A (IntAct/BioGRID) [PMID 26186194, 28514442, 33961781]; B3GAT3 (BioGRID) [PMID 33961781]; C1orf43 (IntAct/BioGRID) [PMID 26186194, 28514442, 33961781]; C3orf33 (BioGRID) [PMID 26186194, 33961781]; C5AR1 (BioGRID) [PMID 33961781]; CHSY1 (BioGRID) [PMID 26186194, 33961781]; CIB1 (BioGRID) [PMID 33961781]; CISD2 (IntAct/BioGRID) [PMID 26186194, 28514442, 33961781].
SLC39A4 interacts with CKAP4 (IntAct/BioGRID) [PMID 26186194, 28514442, 33961781]; COMTD1 (BioGRID) [PMID 33961781]; CUX1 (IntAct/BioGRID) [PMID 26186194, 28514442, 33961781]; DHRS13 (BioGRID) [PMID 26186194]; DNAJC15 (BioGRID) [PMID 33961781]; DUOX1 (BioGRID) [PMID 33961781]; EDA (IntAct/BioGRID) [PMID 26186194, 28514442, 33961781]; EFNB1 (IntAct/BioGRID) [PMID 26186194, 28514442, 33961781]; EI24 (BioGRID) [PMID 33961781]; ELOVL2 (IntAct/BioGRID) [PMID 28514442, 33961781]; ELOVL4 (BioGRID) [PMID 26186194, 33961781]; ERMP1 (BioGRID) [PMID 33961781]; EXTL2 (BioGRID) [PMID 33961781]; EXTL3 (BioGRID) [PMID 26186194, 33961781]; FAAH (BioGRID) [PMID 33961781]; FAR2 (IntAct/BioGRID) [PMID 26186194, 28514442, 33961781]; FFAR1 (BioGRID) [PMID 33961781]; FITM2 (IntAct/BioGRID) [PMID 28514442, 33961781]; FKRP (IntAct/BioGRID) [PMID 26186194, 28514442, 33961781]; FUT8 (IntAct/BioGRID) [PMID 26186194, 28514442, 33961781]; FZD2 (BioGRID) [PMID 26186194, 33961781]; FZD7 (IntAct/BioGRID) [PMID 28514442, 33961781]; GALNT3 (BioGRID) [PMID 33961781]; GHITM (BioGRID) [PMID 33961781]; GJA1 (IntAct/BioGRID) [PMID 26186194, 28514442, 33961781].
SLC39A4 interacts with GLB1L2 (IntAct/BioGRID) [PMID 26186194, 28514442, 33961781]; GLT8D1 (BioGRID) [PMID 33961781]; GNPAT (IntAct/BioGRID) [PMID 26186194, 28514442, 33961781]; GOLGA5 (BioGRID) [PMID 26186194]; GOLIM4 (IntAct/BioGRID) [PMID 26186194, 28514442, 33961781]; GOLM1 (IntAct/BioGRID) [PMID 26186194, 28514442, 33961781]; GP1BB (BioGRID) [PMID 26186194]; GPAT3 (BioGRID) [PMID 26186194, 33961781]; GPD2 (IntAct/BioGRID) [PMID 26186194, 28514442, 33961781]; GPR17 (BioGRID) [PMID 33961781]; GPR173 (BioGRID) [PMID 33961781]; GPR45 (BioGRID) [PMID 33961781]; GPR89A (IntAct/BioGRID) [PMID 26186194, 28514442, 33961781]; GPR89B (BioGRID) [PMID 26186194, 28514442, 33961781]; GPRC5C (BioGRID) [PMID 26186194, 33961781]; GPX8 (BioGRID) [PMID 33961781]; HACD2 (IntAct/BioGRID) [PMID 26186194, 28514442, 33961781]; HADHB (BioGRID) [PMID 26186194]; KCNN4 (BioGRID) [PMID 33961781]; KDELR3 (BioGRID) [PMID 26186194]; L3HYPDH (BioGRID) [PMID 33961781]; LEMD2 (IntAct/BioGRID) [PMID 26186194, 28514442, 33961781]; LETMD1 (IntAct/BioGRID) [PMID 26186194, 28514442, 33961781]; LNPK (IntAct/BioGRID) [PMID 26186194, 28514442]; LPAR2 (BioGRID) [PMID 33961781].
SLC39A4 interacts with LPCAT2 (BioGRID) [PMID 33961781]; LRP10 (IntAct/BioGRID) [PMID 26186194, 28514442, 33961781]; LRRC8A (IntAct/BioGRID) [PMID 26186194, 28514442]; MAGT1 (BioGRID) [PMID 33961781]; MAN2A2 (IntAct/BioGRID) [PMID 26186194, 28514442, 33961781]; MANEA (BioGRID) [PMID 26186194]; MAOB (BioGRID) [PMID 33961781]; MBOAT7 (BioGRID) [PMID 33961781]; METTL9 (IntAct/BioGRID) [PMID 26186194, 28514442, 33961781]; MFSD12 (IntAct/BioGRID) [PMID 26186194, 28514442, 33961781]; MGAT1 (BioGRID) [PMID 26186194]; MGAT5 (IntAct/BioGRID) [PMID 26186194, 28514442, 33961781]; MGST3 (BioGRID) [PMID 33961781]; MPZL1 (IntAct/BioGRID) [PMID 26186194, 28514442, 33961781]; MRS2 (BioGRID) [PMID 26186194]; MUL1 (IntAct/BioGRID) [PMID 26186194, 28514442, 33961781]; NDC1 (IntAct/BioGRID) [PMID 26186194, 28514442, 33961781]; NT5C3A (IntAct/BioGRID) [PMID 26186194, 28514442, 33961781]; OMA1 (IntAct/BioGRID) [PMID 26186194, 28514442, 33961781]; ORMDL2 (BioGRID) [PMID 26186194]; P2RY2 (BioGRID) [PMID 33961781]; P2RY8 (BioGRID) [PMID 33961781]; PDE3B (BioGRID) [PMID 26186194]; PGAP4 (BioGRID) [PMID 26186194, 33961781]; PIEZO1 (BioGRID) [PMID 33961781].
SLC39A4 interacts with PIGO (BioGRID) [PMID 33961781]; PIGS (BioGRID) [PMID 33961781]; PIGW (IntAct/BioGRID) [PMID 26186194, 28514442, 33961781]; POMGNT1 (BioGRID) [PMID 26186194]; PTPN1 (IntAct/BioGRID) [PMID 26186194, 28514442, 33961781]; PTPN2 (IntAct/BioGRID) [PMID 26186194, 28514442, 33961781]; RER1 (BioGRID) [PMID 26186194]; RMDN3 (BioGRID) [PMID 33961781]; RMND1 (IntAct/BioGRID) [PMID 26186194, 28514442]; S1PR1 (BioGRID) [PMID 33961781]; S1PR4 (BioGRID) [PMID 33961781]; S1PR5 (IntAct/BioGRID) [PMID 26186194, 28514442, 33961781]; SCAMP3 (BioGRID) [PMID 33961781]; SCCPDH (BioGRID) [PMID 26186194, 33961781]; SELENON (BioGRID) [PMID 26186194, 33961781]; SFTPC (BioGRID) [PMID 33961781]; SIDT2 (IntAct/BioGRID) [PMID 26186194, 28514442, 33961781]; SLC1A4 (IntAct/BioGRID) [PMID 26186194, 28514442, 33961781]; SLC22A18 (IntAct/BioGRID) [PMID 28514442]; SLC25A17 (BioGRID) [PMID 26186194]; SLC25A52 (BioGRID) [PMID 26186194]; SLC27A1 (BioGRID) [PMID 33961781]; SLC27A2 (BioGRID) [PMID 26186194, 33961781]; SLC27A4 (BioGRID) [PMID 33961781]; SLC35B2 (IntAct/BioGRID) [PMID 26186194, 28514442, 33961781].
SLC39A4 interacts with SLC46A1 (BioGRID) [PMID 26186194]; SLC47A1 (IntAct/BioGRID) [PMID 26186194, 28514442, 33961781]; SLC4A2 (BioGRID) [PMID 26186194, 33961781]; SLITRK5 (IntAct/BioGRID) [PMID 26186194, 28514442, 33961781]; SPPL2B (BioGRID) [PMID 33961781]; SREBF2 (IntAct/BioGRID) [PMID 26186194, 28514442, 33961781]; STEAP3 (IntAct/BioGRID) [PMID 26186194, 28514442, 33961781]; STX10 (BioGRID) [PMID 33961781]; STX16 (BioGRID) [PMID 33961781]; STX6 (BioGRID) [PMID 33961781]; TMCO1 (BioGRID) [PMID 33961781]; TMEM106A (BioGRID) [PMID 33961781]; TMEM106B (BioGRID) [PMID 33961781]; TMEM120A (IntAct/BioGRID) [PMID 26186194, 28514442, 33961781]; TMEM120B (IntAct/BioGRID) [PMID 26186194, 28514442, 33961781]; TMEM126A (BioGRID) [PMID 33961781]; TMEM143 (IntAct/BioGRID) [PMID 26186194, 28514442, 33961781]; TMEM181 (BioGRID) [PMID 33961781]; TMEM186 (IntAct/BioGRID) [PMID 26186194, 28514442, 33961781]; TMEM192 (IntAct/BioGRID) [PMID 26186194, 28514442]; TMEM201 (BioGRID) [PMID 33961781]; TMEM43 (BioGRID) [PMID 26186194, 33961781]; TMEM63B (IntAct/BioGRID) [PMID 26186194, 28514442, 33961781]; TMEM87A (BioGRID) [PMID 33961781]; TPST2 (IntAct/BioGRID) [PMID 26186194, 28514442, 33961781].
SLC39A4 interacts with TRIM16 (BioGRID) [PMID 33961781]; UBAC2 (BioGRID) [PMID 33961781]; UNC93B1 (BioGRID) [PMID 33961781]; UQCRH (IntAct/BioGRID) [PMID 28514442, 33961781]; UXS1 (IntAct/BioGRID) [PMID 26186194, 28514442, 33961781]; VAPA (BioGRID) [PMID 26186194]; VIPR2 (BioGRID) [PMID 33961781]; VKORC1L1 (BioGRID) [PMID 33961781]; VPS45 (BioGRID) [PMID 26186194, 33961781]; VTI1A (BioGRID) [PMID 33961781]; VTI1B (IntAct/BioGRID) [PMID 26186194, 28514442, 33961781]; YME1L1 (BioGRID) [PMID 33961781]; ZFPL1 (IntAct/BioGRID) [PMID 26186194, 28514442, 33961781].